# L-cysteine desulfurase complex

Organism: Homo sapiens
Source: Gene Ontology annotations
Aspect: cellular component
Evidence codes: IBA biological aspect of ancestor

A protein complex capable of cysteine desulfurase activity decomposing L-cysteine to L-alanine and sulfur. It belongs to a ubiquitous family of pyridoxal 5-phosphate (PLP)-dependent enzymes.

Genes annotated directly (1):
- LYRM4 (LYR motif containing 4): part of, IBA

Further genes annotated to more specific terms (4):
- NFS1 (NFS1 cysteine desulfurase)
- ISCU (iron-sulfur cluster assembly enzyme)
- NDUFAB1 (NADH:ubiquinone oxidoreductase subunit AB1)
- FXN (frataxin)

Identifier: GO:1990221
Parent terms: is a sulfurtransferase complex
Child terms with annotated genes: mitochondrial [2Fe-2S] assembly complex (5)
